# Tumor‐associated macrophage (TAM), Brain, Low-grade glioma

Organism: Homo sapiens
Source: CellMarker 2.0
Tissue: Brain
Condition: Low-grade glioma

Marker genes (4):
- PTPRC (protein tyrosine phosphatase receptor type C): reported as CD45; experiment (PMID 31806013)
- CX3CR1 (C-X3-C motif chemokine receptor 1): experiment (PMID 31806013)
- AIF1 (allograft inflammatory factor 1): reported as IBA1; experiment (PMID 31806013)
- ITGAM (integrin subunit alpha M): experiment (PMID 31806013)

Papers: Single-nucleus chromatin accessibility reveals intratumoral epigenetic heterogeneity in IDH1 mutant gliomas. Acta neuropathologica communications 2019 (PMID 31806013)
